ventricular cardiac muscle cell action potential
Macaca mulatta, Gene Ontology annotations

An action potential that occurs in a ventricular cardiac muscle cell.

Identifier: GO:0086005
Parent terms: is a cardiac muscle cell action potential involved in contraction
Child terms with annotated genes: membrane repolarization during ventricular cardiac muscle cell action potential (8)
Aspect: biological process
Evidence codes: IBA biological aspect of ancestor; IEA electronic annotation

Genes annotated directly (5):
- SCN3B (sodium voltage-gated channel beta subunit 3): involved in, IEA; IBA
- KCNE3 (potassium voltage-gated channel subfamily E regulatory subunit 3): involved in, IBA
- KCNE5 (potassium voltage-gated channel subfamily E regulatory subunit 5): involved in, IBA; IEA
- MRPS6 (mitochondrial ribosomal protein S6): involved in, IBA; IEA
- KCNE4 (potassium voltage-gated channel subfamily E regulatory subunit 4): involved in, IBA

Genes annotated directly: involved in, IEA (7):
RYR2, PKP2, ANK2, SCN5A, KCNH2, KCNQ1, GPD1L

Further genes annotated to more specific terms (2):
- DLG1 (discs large MAGUK scaffold protein 1)
- KCNJ8 (potassium inwardly rectifying channel subfamily J member 8)
